Disease: cervical squamous cell carcinoma
Species: Homo sapiens
Database: Rat Genome Database disease ontology annotations
Description: A cervix carcinoma that has material basis in squamous cells of the cervix.
Identifier: DOID:3744
Synonyms: squamous cell carcinoma of cervix; squamous cell carcinoma of the cervix uteri
Parent terms: is a squamous cell carcinoma; is a cervix carcinoma
Evidence codes: IAGP association of genotype and phenotype; IEP expression pattern

Genes annotated directly (23):
- ADAR (adenosine deaminase RNA specific): disease progression, IEP PMID:28109322
- BAX (BCL2 associated X, apoptosis regulator): IEP PMID:17694953
- BIRC2 (baculoviral IAP repeat containing 2): disease progression, IEP PMID:12208731
- BRIP1 (BRCA1 interacting DNA helicase 1): severity, IEP PMID:24708616
- CCL22 (C-C motif chemokine ligand 22): severity, IEP PMID:28086903
- CCR4 (C-C motif chemokine receptor 4): severity, IEP PMID:28086903
- CD82 (CD82 molecule): IEP PMID:15642213
- CSF1R (colony stimulating factor 1 receptor): IEP PMID:18565574
- FGF7 (fibroblast growth factor 7): IEP PMID:17306351
- FOS (Fos proto-oncogene, AP-1 transcription factor subunit): disease progression, IEP PMID:15514944
- FOSL1 (FOS like 1, AP-1 transcription factor subunit): IEP PMID:15514944
- FOXP3 (forkhead box P3): severity, IEP PMID:28086903
- MIR21 (microRNA 21): IEP PMID:26010154
- MIR31 (microRNA 31): IEP PMID:21658006
- PDPN (podoplanin): disease progression, IEP PMID:16528371
- PIK3CA (phosphatidylinositol-4,5-bisphosphate 3-kinase catalytic subunit alpha): IAGP from ClinVar PMID:15016963; IAGP from ClinVar PMID:15647370; IAGP from ClinVar PMID:26169833
- SMAD3 (SMAD family member 3): severity, IEP PMID:28086903
- TIMP2 (TIMP metallopeptidase inhibitor 2): IEP PMID:16619570
- TMBIM6 (transmembrane BAX inhibitor motif containing 6): disease progression, IEP PMID:15337562
- TNFRSF4 (TNF receptor superfamily member 4): severity, IEP PMID:28086903
- TNFSF4 (TNF superfamily member 4): severity, IEP PMID:28086903
- TP53 (tumor protein p53): disease progression, IEP PMID:17969407
- TYMP (thymidine phosphorylase): disease progression, IEP PMID:16803522

Shown not to apply (1):
- FGFR3 (fibroblast growth factor receptor 3): no association, IAGP PMID:11605053
